# common variable immunodeficiency 6

Organism: Drosophila melanogaster
Source: Alliance of Genome Resources disease annotations
Evidence codes: IEA electronic annotation

A common variable immunodeficiency that has material basis in homozygous mutation in the CD81 gene on chromosome 11p.

Associated genes (1):
- Tsp96F (Tetraspanin 96F): implicated via orthology, IEA based on CD81 (Hsa)

Identifier: DOID:0081149
Synonyms: ANTIBODY DEFICIENCY DUE TO CD81 DEFECT; CD81-RELATED CONDITION; CVID6
Parent terms: is a autosomal recessive disease; is a common variable immunodeficiency
